Lung_Johnson07_46genes
Homo sapiens, GeneSigDB

Table 1. Cell cycle  cell division  and cell proliferation genes that respond to excess let-7

Tissue: Lung
Study organism: Human
Platform: affy_U133Plus2
Source paper: PMID 17699775, Table11

Genes (30):
CCNF CDC20 CDC6 MAD2L1 MXI1 CCNB1 E2F5 CDT1 DICER1 NRAS HMGA2 CDK8 FANCD2 CDCA8 GMNN CDKN2B CCNE2 CDC25A CCNA2 CCNG2 CDC23 CHEK1 AGO2 SKP2 CDC34
CCNJ RRM2B LIN28B CDCA5 CKS1B
